GO term: vacuolar protein processing
Species: Saccharomyces cerevisiae S288C
Database: Gene Ontology annotations
Description: Protein processing that takes place in the vacuole. Most protein processing in the vacuole represents proteolytic cleavage of precursors to form active enzymes.
Identifier: GO:0006624
Parent terms: is a protein processing
Aspect: biological process
Evidence codes: IDA direct assay; IMP mutant phenotype

Genes annotated directly (7):
- ATG18 (phosphoinositide binding protein ATG18): involved in, IDA PMID:11707261; IMP PMID:11707261
- SND2 (Snd2p): involved in, IMP PMID:21912603
- ENV9 (Env9p): involved in, IMP PMID:21912603
- ENV11 (Env11p): involved in, IMP PMID:21912603
- ATG15 (triglyceride lipase ATG15): involved in, IDA PMID:11085977; IMP PMID:11085977
- VPS41 (Vps41p): involved in, IMP PMID:9159129
- ENV7 (putative serine/threonine protein kinase ENV7): involved in, IMP PMID:21912603
